Organism: Homo sapiens
Source: Harmonizome dataset PFOCR Pathway Figure Associations 2024
Set type: pathway
Association: protein-pathway associations extracted from figures in published literature
Measurement: association by literature curation

Genes (24):
MUSTN1, CASQ1, EHD2, PCCA, SIRT2, PCCB, TUBB4B, ENG, HK2, MDH2, NDUFAB1, PDK2, PDHA1, MAPK1, AUH, LAMA4, COL4A2, PGK1, COL1A1, PDHB, DLAT, NDUFB10, APIP, TUBB

Gene set: PMC10971967__F6
Proteomics analysis of gastrocnemius and soleus muscle in the ET group (Pathway Figure Optical Character Recognition, )
Study: PMC10971967
Link: https://pfocr.wikipathways.org/figures/PMC10971967__F6.html
